GO term: neurexin family protein binding
Species: Dictyostelium discoideum
Database: Gene Ontology annotations
Description: Binding to a neurexin, a synaptic cell surface protein related to latrotoxin receptor, laminin and agrin. Neurexins act as cell recognition molecules at nerve terminals.
Identifier: GO:0042043
Parent terms: is a signaling receptor binding
Aspect: molecular function
Evidence codes: IBA biological aspect of ancestor

Genes annotated directly (1):
- DDB_G0282977 (hypothetical protein): enables, IBA
